# microtubule severing ATPase activity (GO:0008568)

Organism: Homo sapiens
Source: miEAA, GO Annotations indirect mature

microRNAs (240):
hsa-miR-4779, hsa-miR-103a-3p, hsa-miR-4522, hsa-miR-16-5p, hsa-miR-4753-3p, hsa-miR-5590-3p, hsa-miR-892a, hsa-miR-513c-5p, hsa-miR-4650-3p, hsa-miR-193b-3p, hsa-miR-519d-3p, hsa-miR-297, hsa-miR-4766-5p, hsa-miR-4661-5p, hsa-miR-548n, hsa-miR-650, hsa-miR-7106-5p, hsa-miR-661, hsa-miR-514b-5p, hsa-miR-627-3p, hsa-let-7g-5p, hsa-miR-6808-5p, hsa-miR-6512-5p, hsa-miR-196a-3p, hsa-miR-5579-5p,
hsa-miR-548az-5p, hsa-miR-519b-3p, hsa-miR-548y, hsa-miR-93-5p, hsa-miR-519c-3p, hsa-miR-656-3p, hsa-miR-7161-5p, hsa-miR-6883-5p, hsa-miR-574-5p, hsa-miR-548j-5p, hsa-miR-7977, hsa-miR-3689b-3p, hsa-miR-4432, hsa-miR-6888-3p, hsa-miR-548w, hsa-miR-4266, hsa-miR-641, hsa-miR-6758-3p, hsa-miR-4257, hsa-miR-205-3p, hsa-miR-202-3p, hsa-miR-340-5p, hsa-miR-5680, hsa-miR-548b-5p, hsa-miR-6811-3p,
hsa-miR-548u, hsa-miR-548a-5p, hsa-miR-6779-5p, hsa-miR-302f, hsa-miR-6758-5p, hsa-miR-1250-3p, hsa-miR-1252-5p, hsa-miR-5197-3p, hsa-miR-4529-5p, hsa-miR-149-3p, hsa-miR-4658, hsa-miR-548as-5p, hsa-miR-548aq-5p, hsa-miR-4793-3p, hsa-miR-20a-5p, hsa-miR-124-3p, hsa-miR-4703-5p, hsa-miR-526b-3p, hsa-miR-3133, hsa-miR-1827, hsa-miR-4491, hsa-let-7b-5p, hsa-miR-1285-5p, hsa-miR-3929, hsa-miR-548o-5p,
hsa-miR-4458, hsa-miR-154-3p, hsa-miR-3689c, hsa-miR-4524a-3p, hsa-miR-559, hsa-miR-487b-5p, hsa-miR-4768-5p, hsa-miR-6867-5p, hsa-miR-6833-3p, hsa-let-7c-5p, hsa-miR-624-5p, hsa-miR-6746-5p, hsa-miR-519a-3p, hsa-miR-1910-3p, hsa-miR-3659, hsa-miR-548ad-5p, hsa-miR-130b-3p, hsa-miR-6516-5p, hsa-miR-568, hsa-miR-548am-5p, hsa-miR-19b-3p, hsa-miR-548ak, hsa-miR-3658, hsa-miR-98-5p, hsa-let-7d-5p,
hsa-miR-4722-5p, hsa-miR-7852-3p, hsa-miR-4711-3p, hsa-miR-485-5p, hsa-miR-19a-3p, hsa-miR-219b-3p, hsa-miR-499a-3p, hsa-miR-186-5p, hsa-miR-100-3p, hsa-miR-648, hsa-miR-4455, hsa-miR-6859-5p, hsa-miR-4649-3p, hsa-miR-455-3p, hsa-miR-15a-5p, hsa-miR-3908, hsa-miR-106b-5p, hsa-miR-3668, hsa-miR-548ap-5p, hsa-miR-132-3p, hsa-miR-548e-5p, hsa-miR-195-5p, hsa-miR-106a-5p, hsa-miR-3529-3p, hsa-miR-548av-5p,
hsa-let-7e-5p, hsa-miR-196a-5p, hsa-miR-548l, hsa-miR-17-5p, hsa-miR-3927-3p, hsa-miR-33a-3p, hsa-miR-7106-3p, hsa-miR-6780a-5p, hsa-miR-591, hsa-miR-7851-3p, hsa-miR-34a-5p, hsa-miR-6818-5p, hsa-let-7c-3p, hsa-miR-6507-5p, hsa-miR-122-5p, hsa-miR-567, hsa-miR-6771-5p, hsa-miR-5189-5p, hsa-miR-3187-3p, hsa-miR-6790-5p, hsa-miR-3916, hsa-miR-7160-5p, hsa-miR-3942-5p, hsa-miR-377-5p, hsa-miR-30b-3p,
hsa-miR-940, hsa-miR-3192-5p, hsa-miR-665, hsa-miR-522-3p, hsa-miR-153-5p, hsa-miR-4657, hsa-miR-4766-3p, hsa-miR-548bb-5p, hsa-miR-190a-3p, hsa-miR-6893-5p, hsa-miR-32-3p, hsa-miR-4501, hsa-miR-6809-3p, hsa-miR-548t-5p, hsa-miR-299-3p, hsa-miR-5687, hsa-miR-4728-5p, hsa-let-7a-5p, hsa-miR-8054, hsa-miR-342-3p, hsa-miR-6807-5p, hsa-miR-3120-5p, hsa-miR-548c-5p, hsa-miR-6884-5p, hsa-miR-3689a-3p,
hsa-miR-3664-5p, hsa-miR-6077, hsa-miR-5690, hsa-let-7f-5p, hsa-miR-548ae-5p, hsa-miR-2467-3p, hsa-miR-223-5p, hsa-miR-6860, hsa-miR-218-5p, hsa-miR-192-5p, hsa-miR-5011-5p, hsa-miR-1253, hsa-miR-625-3p, hsa-let-7i-5p, hsa-miR-4478, hsa-miR-487a-3p, hsa-miR-3613-5p, hsa-miR-612, hsa-miR-6799-5p, hsa-miR-6856-5p, hsa-miR-335-3p, hsa-miR-6831-5p, hsa-miR-1285-3p, hsa-miR-663b, hsa-miR-338-5p,
hsa-miR-548ab, hsa-miR-499b-3p, hsa-miR-2278, hsa-miR-487a-5p, hsa-miR-20b-5p, hsa-miR-548h-5p, hsa-miR-548i, hsa-miR-3942-3p, hsa-miR-939-3p, hsa-miR-6511a-5p, hsa-miR-3617-5p, hsa-miR-3187-5p, hsa-miR-548ar-5p, hsa-miR-142-5p, hsa-miR-548k, hsa-miR-548ay-5p, hsa-miR-6086, hsa-miR-548d-5p, hsa-miR-3149, hsa-miR-4768-3p, hsa-miR-6785-5p, hsa-miR-490-3p, hsa-miR-214-5p, hsa-miR-6499-3p, hsa-miR-7108-5p,
hsa-miR-5585-3p, hsa-miR-224-3p, hsa-miR-6514-3p, hsa-miR-759, hsa-miR-511-3p, hsa-miR-15b-5p, hsa-miR-6719-3p, hsa-miR-548au-5p, hsa-miR-21-5p, hsa-miR-3612, hsa-miR-5100, hsa-miR-3125, hsa-miR-4500, hsa-miR-1273h-5p, hsa-miR-129-5p
